Organism: Mus musculus
Source: MSigDB 2026.2.Mm, Mammalian Phenotype Ontology

Members (8):
- Alg13 (asparagine-linked glycosylation 13)
- Cacng2 (calcium channel, voltage-dependent, gamma subunit 2)
- Cst3 (cystatin C)
- Dcx (doublecortin)
- Nr4a3 (nuclear receptor subfamily 4, group A, member 3)
- Plcb1 (phospholipase C, beta 1)
- Prkab1 (protein kinase, AMP-activated, beta 1 non-catalytic subunit)
- Tafa2 (TAFA chemokine like family member 2)

Gene list: MP_LOSS_OF_HIPPOCAMPAL_NEURONS
loss of neurons in the hippocampal region of the brain, commonly due to an apoptotic event
Exact source: MP:0003240
